Organism: Homo sapiens
Source: Probes & Drugs

Targets (4):
- CA1 (carbonic anhydrase 1): biochemical pActivity 5.2
- CA2 (carbonic anhydrase 2): biochemical pActivity 4.76; cellular pActivity 5.3
- CACNA1B (calcium voltage-gated channel subunit alpha1 B): cellular pActivity 4.31
- SCN2A (sodium voltage-gated channel alpha subunit 2): cellular pActivity 4.44

Compound: JNJ-26489112
